Organism: Homo sapiens
Source: DisGeNET, curated associations
Class: Neoplastic Process

Associated genes (6):
- CDH1 (cadherin 1): score 0.69; CGI, CTD, UNIPROT; 2 papers
- AGTR2 (angiotensin II receptor type 2): score 0.30; CTD; 1 papers
- MYH9 (myosin heavy chain 9): score 0.30; CTD; 1 papers
- PPP1R12B (protein phosphatase 1 regulatory subunit 12B): score 0.30; CTD; 1 papers
- STAT5A (signal transducer and activator of transcription 5A): score 0.30; CTD; 1 papers
- TP53BP2 (tumor protein p53 binding protein 2): score 0.30; CTD; 1 papers

Disease: Carcinoma, Lobular
UMLS: C0206692
